Gene list: marijuana
Species: Homo sapiens
Database: Harmonizome dataset GeneRIF Biological Term Annotations
Set type: biological term
Association: gene-biological term associations from literature-supported statements describing functions of genes
Measurement: association by literature curation

Genes (7):
- SLC6A4 (solute carrier family 6 member 4)
- CNR1 (cannabinoid receptor 1)
- GABRA2 (gamma-aminobutyric acid type A receptor subunit alpha2)
- ANKK1 (ankyrin repeat and kinase domain containing 1)
- FAAH (fatty acid amide hydrolase)
- DRD4 (dopamine receptor D4)
- MAPK14 (mitogen-activated protein kinase 14)
